GO0032232 negative regulation of actin filament bundle assembly
Mus musculus, miEAA, miRWalk GO mature

microRNAs (4):
- mmu-miR-181a-5p
- mmu-miR-19b-3p
- mmu-miR-30e-5p
- mmu-miR-340-5p
